# sialuria

Organism: Drosophila melanogaster
Source: Alliance of Genome Resources disease annotations
Evidence codes: IEA electronic annotation

A lysosomal storage disease characterized by increased sialic acid in the urine.

Associated genes (4):
- CG6978 (uncharacterized protein): implicated via orthology, IEA based on SLC17A5 (Hsa), Slc17a5 (Mmu)
- MFS10 (Major Facilitator Superfamily Transporter 10): implicated via orthology, IEA based on SLC17A5 (Hsa), Slc17a5 (Mmu)
- MFS9 (Major Facilitator Superfamily Transporter 9): implicated via orthology, IEA based on SLC17A5 (Hsa), Slc17a5 (Mmu)
- Picot (picot): implicated via orthology, IEA based on SLC17A5 (Hsa), Slc17a5 (Mmu)

Identifier: DOID:3659
Synonyms: Finnish Type Sialuria; Finnish type sialurias; NSD; Salla Disease; SD; Sialic Acid Storage Disease
Parent terms: is a Lysosomal Storage Diseases, Nervous System
